microRNA set: dentate gyrus development (GO:0021542)
Species: Homo sapiens
Database: miEAA, GO Annotations indirect mature

microRNAs (418):
hsa-let-7a-5p hsa-let-7b-5p hsa-miR-1-5p hsa-miR-103a-3p hsa-miR-105-5p hsa-miR-106a-3p hsa-miR-106a-5p hsa-miR-106b-3p hsa-miR-106b-5p hsa-miR-107 hsa-miR-10a-5p hsa-miR-10b-5p hsa-miR-1179 hsa-miR-1227-5p hsa-miR-1236-3p hsa-miR-124-3p hsa-miR-124-5p hsa-miR-1250-3p hsa-miR-125a-3p hsa-miR-125b-5p hsa-miR-1264 hsa-miR-1266-3p hsa-miR-1270 hsa-miR-1277-5p hsa-miR-128-3p
hsa-miR-1287-5p hsa-miR-129-2-3p hsa-miR-129-5p hsa-miR-1298-5p hsa-miR-1303 hsa-miR-130a-3p hsa-miR-130a-5p hsa-miR-130b-3p hsa-miR-132-3p hsa-miR-133a-5p hsa-miR-137-3p hsa-miR-138-5p hsa-miR-140-3p hsa-miR-140-5p hsa-miR-141-3p hsa-miR-142-5p hsa-miR-144-3p hsa-miR-145-5p hsa-miR-1468-3p hsa-miR-147a hsa-miR-148a-3p hsa-miR-148b-3p hsa-miR-149-5p hsa-miR-151a-3p hsa-miR-152-3p
hsa-miR-153-3p hsa-miR-155-3p hsa-miR-155-5p hsa-miR-15a-5p hsa-miR-15b-5p hsa-miR-16-5p hsa-miR-17-3p hsa-miR-17-5p hsa-miR-181a-5p hsa-miR-181b-5p hsa-miR-181c-5p hsa-miR-182-5p hsa-miR-183-3p hsa-miR-183-5p hsa-miR-185-5p hsa-miR-187-5p hsa-miR-18a-5p hsa-miR-190a-3p hsa-miR-190b-5p hsa-miR-191-5p hsa-miR-192-3p hsa-miR-193a-3p hsa-miR-193b-3p hsa-miR-194-5p hsa-miR-195-3p
hsa-miR-195-5p hsa-miR-196a-5p hsa-miR-1972 hsa-miR-198 hsa-miR-19a-3p hsa-miR-19b-3p hsa-miR-200a-3p hsa-miR-200a-5p hsa-miR-200c-3p hsa-miR-200c-5p hsa-miR-202-5p hsa-miR-203a-3p hsa-miR-203a-5p hsa-miR-205-5p hsa-miR-2054 hsa-miR-20a-3p hsa-miR-20a-5p hsa-miR-20b-5p hsa-miR-21-3p hsa-miR-21-5p hsa-miR-211-5p hsa-miR-212-3p hsa-miR-214-3p hsa-miR-214-5p hsa-miR-216a-5p
hsa-miR-216b-3p hsa-miR-216b-5p hsa-miR-217-5p hsa-miR-218-5p hsa-miR-219a-2-3p hsa-miR-22-3p hsa-miR-221-3p hsa-miR-222-3p hsa-miR-223-5p hsa-miR-23a-3p hsa-miR-23b-3p hsa-miR-25-3p hsa-miR-2681-5p hsa-miR-2682-5p hsa-miR-26a-1-3p hsa-miR-26a-2-3p hsa-miR-26a-5p hsa-miR-26b-5p hsa-miR-297 hsa-miR-299-5p hsa-miR-29a-3p hsa-miR-29a-5p hsa-miR-29b-1-5p hsa-miR-29b-3p hsa-miR-29c-3p
hsa-miR-301a-3p hsa-miR-301a-5p hsa-miR-301b-3p hsa-miR-301b-5p hsa-miR-302a-3p hsa-miR-302b-5p hsa-miR-302c-5p hsa-miR-302d-5p hsa-miR-302f hsa-miR-30a-3p hsa-miR-30a-5p hsa-miR-3130-5p hsa-miR-3138 hsa-miR-3144-3p hsa-miR-3159 hsa-miR-3185 hsa-miR-3192-3p hsa-miR-32-5p hsa-miR-3201 hsa-miR-320a-3p hsa-miR-324-3p hsa-miR-329-3p hsa-miR-335-5p hsa-miR-337-3p hsa-miR-340-5p
hsa-miR-342-3p hsa-miR-34a-3p hsa-miR-34a-5p hsa-miR-34b-3p hsa-miR-34b-5p hsa-miR-34c-5p hsa-miR-3606-3p hsa-miR-3613-5p hsa-miR-3619-5p hsa-miR-362-3p hsa-miR-3646 hsa-miR-3652 hsa-miR-3658 hsa-miR-3662 hsa-miR-3663-3p hsa-miR-3666 hsa-miR-3671 hsa-miR-3685 hsa-miR-3688-5p hsa-miR-3692-5p hsa-miR-370-5p hsa-miR-371a-5p hsa-miR-371b-5p hsa-miR-372-5p hsa-miR-373-5p
hsa-miR-376a-5p hsa-miR-376c-3p hsa-miR-377-3p hsa-miR-378a-3p hsa-miR-379-3p hsa-miR-382-5p hsa-miR-384 hsa-miR-3911 hsa-miR-3915 hsa-miR-3919 hsa-miR-3922-5p hsa-miR-3924 hsa-miR-3927-3p hsa-miR-3928-3p hsa-miR-3934-5p hsa-miR-3941 hsa-miR-3973 hsa-miR-411-3p hsa-miR-424-5p hsa-miR-425-5p hsa-miR-4256 hsa-miR-4260 hsa-miR-4263 hsa-miR-4272 hsa-miR-4276
hsa-miR-429 hsa-miR-4291 hsa-miR-4295 hsa-miR-4306 hsa-miR-4310 hsa-miR-4326 hsa-miR-4328 hsa-miR-4426 hsa-miR-4430 hsa-miR-4432 hsa-miR-4434 hsa-miR-4463 hsa-miR-448 hsa-miR-4480 hsa-miR-4482-5p hsa-miR-4491 hsa-miR-4499 hsa-miR-449a hsa-miR-449b-5p hsa-miR-449c-5p hsa-miR-4501 hsa-miR-4505 hsa-miR-4516 hsa-miR-452-5p hsa-miR-4531
hsa-miR-4534 hsa-miR-454-3p hsa-miR-4643 hsa-miR-4644 hsa-miR-4647 hsa-miR-4650-3p hsa-miR-4653-3p hsa-miR-4657 hsa-miR-466 hsa-miR-4662b hsa-miR-4666a-5p hsa-miR-4680-3p hsa-miR-4693-3p hsa-miR-4694-3p hsa-miR-4699-3p hsa-miR-4704-3p hsa-miR-4714-5p hsa-miR-4717-5p hsa-miR-4724-5p hsa-miR-4750-3p hsa-miR-4753-3p hsa-miR-4753-5p hsa-miR-4756-3p hsa-miR-4761-5p hsa-miR-4762-3p
hsa-miR-4773 hsa-miR-4776-3p hsa-miR-4787-3p hsa-miR-4791 hsa-miR-4795-5p hsa-miR-486-3p hsa-miR-486-5p hsa-miR-489-3p hsa-miR-491-3p hsa-miR-491-5p hsa-miR-492 hsa-miR-494-3p hsa-miR-494-5p hsa-miR-497-5p hsa-miR-498-5p hsa-miR-5003-3p hsa-miR-500b-3p hsa-miR-501-3p hsa-miR-5011-5p hsa-miR-502-3p hsa-miR-504-5p hsa-miR-506-3p hsa-miR-5091 hsa-miR-512-5p hsa-miR-513a-3p
hsa-miR-513b-5p hsa-miR-513c-3p hsa-miR-5186 hsa-miR-518c-3p hsa-miR-5192 hsa-miR-5195-3p hsa-miR-5197-5p hsa-miR-519a-3p hsa-miR-519c-3p hsa-miR-519d-3p hsa-miR-520d-5p hsa-miR-520g-3p hsa-miR-520h hsa-miR-524-5p hsa-miR-539-5p hsa-miR-541-5p hsa-miR-543 hsa-miR-544a hsa-miR-545-3p hsa-miR-548ac hsa-miR-548aj-5p hsa-miR-548as-3p hsa-miR-548av-3p hsa-miR-548av-5p hsa-miR-548aw
hsa-miR-548bb-3p hsa-miR-548c-3p hsa-miR-548d-3p hsa-miR-548f-5p hsa-miR-548g-5p hsa-miR-548h-3p hsa-miR-548k hsa-miR-548n hsa-miR-548u hsa-miR-548v hsa-miR-548x-5p hsa-miR-548z hsa-miR-551b-5p hsa-miR-552-3p hsa-miR-5587-5p hsa-miR-5589-3p hsa-miR-561-3p hsa-miR-561-5p hsa-miR-567 hsa-miR-5682 hsa-miR-5703 hsa-miR-5739 hsa-miR-574-5p hsa-miR-576-5p hsa-miR-5787
hsa-miR-603 hsa-miR-607 hsa-miR-6071 hsa-miR-6074 hsa-miR-6077 hsa-miR-609 hsa-miR-6131 hsa-miR-6132 hsa-miR-615-3p hsa-miR-616-5p hsa-miR-620 hsa-miR-621 hsa-miR-624-5p hsa-miR-627-3p hsa-miR-638 hsa-miR-644a hsa-miR-646 hsa-miR-6504-3p hsa-miR-6507-3p hsa-miR-6512-5p hsa-miR-6515-3p hsa-miR-652-5p hsa-miR-656-5p hsa-miR-670-3p hsa-miR-670-5p
hsa-miR-6716-3p hsa-miR-6738-3p hsa-miR-6747-5p hsa-miR-675-3p hsa-miR-6751-5p hsa-miR-6752-5p hsa-miR-6757-3p hsa-miR-6761-5p hsa-miR-6782-3p hsa-miR-6790-3p hsa-miR-6801-5p hsa-miR-6803-5p hsa-miR-6807-3p hsa-miR-6809-3p hsa-miR-6821-3p hsa-miR-6826-5p hsa-miR-6828-3p hsa-miR-6831-5p hsa-miR-6835-3p hsa-miR-6835-5p hsa-miR-6836-5p hsa-miR-6838-5p hsa-miR-6842-3p hsa-miR-6842-5p hsa-miR-6867-5p
hsa-miR-6868-5p hsa-miR-6871-3p hsa-miR-6880-5p hsa-miR-6890-3p hsa-miR-6894-5p hsa-miR-7-5p hsa-miR-7110-5p hsa-miR-7152-5p hsa-miR-7154-3p hsa-miR-7157-5p hsa-miR-7161-5p hsa-miR-718 hsa-miR-744-3p hsa-miR-761 hsa-miR-764 hsa-miR-765 hsa-miR-766-5p hsa-miR-767-5p hsa-miR-7702 hsa-miR-7847-3p hsa-miR-7849-3p hsa-miR-7853-5p hsa-miR-7855-5p hsa-miR-7856-5p hsa-miR-8054
hsa-miR-8064 hsa-miR-8070 hsa-miR-8082 hsa-miR-8485 hsa-miR-877-5p hsa-miR-885-3p hsa-miR-888-5p hsa-miR-889-5p hsa-miR-891a-3p hsa-miR-892b hsa-miR-922 hsa-miR-92a-1-5p hsa-miR-92a-3p hsa-miR-92b-3p hsa-miR-93-3p hsa-miR-93-5p hsa-miR-942-5p hsa-miR-944
